Organism: Mus musculus
Source: CellMarker 2.0
Tissue: Intestine
Condition: normal

Marker genes (7):
- Prom1 (prominin 1): experiment (PMID 31080135)
- Krt7 (keratin 7): experiment (PMID 31080135)
- Cd24a (CD24a antigen): experiment (PMID 31080135)
- Epcam (epithelial cell adhesion molecule): experiment (PMID 31080135)
- Sox9 (SRY (sex determining region Y)-box 9): experiment (PMID 31080135)
- Aqp1 (aquaporin 1): experiment (PMID 31080135)
- CK19: experiment (PMID 31080135)

Cell type: Biliary epithelial cell, Intestine
Papers: YAP, but Not RSPO-LGR4/5, Signaling in Biliary Epithelial Cells Promotes a Ductular Reaction in Response to Liver Injury. Cell stem cell 2019 (PMID 31080135)
